# vacuolar acidification

Organism: Arabidopsis thaliana
Source: Gene Ontology annotations
Aspect: biological process
Evidence codes: IBA biological aspect of ancestor; IMP mutant phenotype

Any process that reduces the pH of the vacuole, corresponding to an increase in hydrogen ion concentration.

Genes annotated directly (1):
- AHA10 (autoinhibited H[+]-ATPase isoform 10): acts upstream of or within, IMP PMID:15695592

Genes annotated directly: involved in, IBA (10):
- AT1G20770 (coiled-coil protein)
- AT3G28710 (ATPase, V0/A0 complex, subunit C/D)
- AT3G28715 (ATPase, V0/A0 complex, subunit C/D)
- AT3G58730 (vacuolar ATP synthase subunit D (VATD) / V-ATPase D subunit / vacuolar proton pump D subunit (VATPD))
- VAB1 (ATPase, V1 complex, subunit B protein)
- VAB2 (ATPase, V1 complex, subunit B protein)
- VAB3 (ATPase, V1 complex, subunit B protein)
- VHA-A1 (vacuolar proton ATPase A1)
- VHA-A2 (vacuolar proton ATPase A2)
- VHA-A3 (vacuolar proton ATPase A3)

Further genes annotated to more specific terms (1):
- AT3G42050 (vacuolar ATP synthase subunit H family protein)

Identifier: GO:0007035
Parent terms: is a intracellular pH reduction
Child terms with annotated genes: lysosomal lumen acidification (1)
